ASI(WBbt:0005666)
Caenorhabditis elegans, WormEnrichr library Anatomic Associations WormBase 2018

Set type: genes associated with an anatomical structure

Genes (142):
arrd-4 asna-1 bra-1 C33A12.4 cam-1 cank-26 ceh-13 clc-6 clhm-1 cng-1 cng-2 cng-3 cnx-1 coq-8 daf-25 daf-28 daf-37 daf-38 daf-41 daf-7 daf-8 dcar-1 dop-5 dop-6 dyf-11
dyf-2 dyf-3 efn-2 egl-43 eri-6 eri-7 flp-10 flp-21 flp-7 frpr-18 gcs-1 gcy-1 gcy-2 gcy-27 gcy-3 glp-1 gon-1 gpa-1 gpa-10 gpa-14 gpa-4 gpa-5 gpa-6 gpc-1 hlh-29
ida-1 ift-81 ins-1 ins-22 ins-26 ins-3 ins-32 ins-4 ins-5 ins-6 ins-7 ins-9 inx-18 inx-19 jbts-14 K07C11.10 kal-1 kin-29 kqt-3 lite-1 maph-9 mapk-15 mir-124 mks-5 myrf-1
ncam-1 ncs-1 nhr-69 nlp-1 nlp-14 nlp-18 nlp-24 nlp-27 nlp-5 nlp-6 nlp-7 nlp-9 nphp-1 nphp-4 npr-15 npr-17 npr-22 npr-5 nssp-62 octr-1 odr-4 odr-8 osm-10 osm-3 osm-9
pdf-1 peli-1 pnc-1 R102.2 rgs-3 selt-1.1 ser-6 sgk-1 skn-1 sma-6 snf-5 sod-5 sra-6 srd-1 srd-16 srg-36 srg-37 srg-41 srg-47 srx-43 str-2 str-3 tax-2 tax-6 tba-9
tbb-4 trak-1 trpa-1 ttbk-3 ttbk-4 ttbk-5 ttx-3 ttx-7 tub-1 tyra-2 unc-3 vab-1 wrk-1 Y55D5A.1 zig-2 zig-3 zig-4
